kinesin complex
Gallus gallus, Gene Ontology annotations

Any complex that includes a dimer of molecules from the kinesin superfamily, a group of related proteins that contain an extended region of predicted alpha-helical coiled coil in the main chain that likely produces dimerization. The native complexes of several kinesin family members have also been shown to contain additional peptides, often designated light chains as all of the noncatalytic subunits that are currently known are smaller than the chain that contains the motor unit. Kinesin complexes generally possess a force-generating enzymatic activity, or motor, which converts the free energy of the gamma phosphate bond of ATP into mechanical work.

Identifier: GO:0005871
Parent terms: is a microtubule associated complex
Child terms with annotated genes: plus-end kinesin complex (1); kinesin II complex (1)
Aspect: cellular component
Evidence codes: IBA biological aspect of ancestor; IEA electronic annotation

Genes annotated directly (1):
- KIF3C (kinesin family member 3C): part of, IBA; IEA

Genes annotated directly: part of, IBA (22):
NDEL1, KIF14, KIF7, KIF20AL, KIF23, KIF13A, KIF9, KIF28P, KIF18A, KIF5B, KIF13B, KIF1A, KIF21B, NDE1, KIF16B, KIF6, KIF21A, KIF2A, KIF15, KIF18B, KIF27, KIF1B

Genes annotated directly: part of, IEA (5):
- KIFAP3 (kinesin associated protein 3)
- KIF3B (kinesin family member 3B)
- KIFC2 (kinesin family member C2)
- KLC1 (kinesin light chain 1)
- KLC2 (kinesin light chain 2)

Further genes annotated to more specific terms (2):
- BORCS5 (BLOC-1 related complex subunit 5)
- KIF3A (kinesin family member 3A)
